GSK326090A
Homo sapiens, DSigDB

Evidence: kinase inhibitor profiling, GSK panel

Targets (3):
- STK10 (serine/threonine kinase 10): 9.46% of control activity at 1uM
- PLK1 (polo like kinase 1): 8.42% of control activity at 0.1uM; 5.72% of control activity at 1uM
- NEK9 (NIMA related kinase 9): 11.73% of control activity at 0.1uM; -2.37% of control activity at 1uM
